Set: PN311-1vsN-overexpressed
Species: Homo sapiens
Database: Enrichr library Enrichr Users Contributed Lists 2020
Set type: gene lists contributed by users
Resource: https://maayanlab.cloud/Enrichr

Genes (64):
- LIF (LIF interleukin 6 family cytokine)
- NR4A1 (nuclear receptor subfamily 4 group A member 1)
- GEM (GTP binding protein overexpressed in skeletal muscle)
- KLF10 (KLF transcription factor 10)
- FOSB (FosB proto-oncogene, AP-1 transcription factor subunit)
- IER3 (immediate early response 3)
- CCL2 (C-C motif chemokine ligand 2)
- ARC (activity regulated cytoskeleton associated protein)
- MCL1 (MCL1 apoptosis regulator, BCL2 family member)
- FOSL1 (FOS like 1, AP-1 transcription factor subunit)
- ERRFI1 (ERBB receptor feedback inhibitor 1)
- IER5 (immediate early response 5)
- ATF3 (activating transcription factor 3)
- EGR1 (early growth response 1)
- HAS1 (hyaluronan synthase 1)
- COL1A1 (collagen type I alpha 1 chain)
- RCAN1 (regulator of calcineurin 1)
- HBEGF (heparin binding EGF like growth factor)
- ADAMTS1 (ADAM metallopeptidase with thrombospondin type 1 motif 1)
- ZNF281 (zinc finger protein 281)
- INSIG1 (insulin induced gene 1)
- JUNB (JunB proto-oncogene, AP-1 transcription factor subunit)
- SGK1 (serum/glucocorticoid regulated kinase 1)
- HAS2 (hyaluronan synthase 2)
- DUSP2 (dual specificity phosphatase 2)
- TRIB1 (tribbles pseudokinase 1)
- PTGS2 (prostaglandin-endoperoxide synthase 2)
- VMP1 (vacuole membrane protein 1)
- SERPINE1 (serpin family E member 1)
- IL11 (interleukin 11)
- FAM43A (family with sequence similarity 43 member A)
- RHOB (ras homolog family member B)
- HSPA5 (heat shock protein family A (Hsp70) member 5)
- CCNL1 (cyclin L1)
- ZC3H12A (zinc finger CCCH-type containing 12A)
- KBTBD8 (kelch repeat and BTB domain containing 8)
- GADD45B (growth arrest and DNA damage inducible beta)
- ABL2 (ABL proto-oncogene 2, non-receptor tyrosine kinase)
- IER2 (immediate early response 2)
- KLF6 (KLF transcription factor 6)
- JUN (Jun proto-oncogene, AP-1 transcription factor subunit)
- EGR2 (early growth response 2)
- FOS (Fos proto-oncogene, AP-1 transcription factor subunit)
- SPRY2 (sprouty RTK signaling antagonist 2)
- PPP1R15A (protein phosphatase 1 regulatory subunit 15A)
- ANGPTL4 (angiopoietin like 4)
- SERTAD1 (SERTA domain containing 1)
- CSRNP1 (cysteine and serine rich nuclear protein 1)
- DUSP6 (dual specificity phosphatase 6)
- EDN1 (endothelin 1)
- CLCF1 (cardiotrophin like cytokine factor 1)
- SPRY4 (sprouty RTK signaling antagonist 4)
- MALAT1 (metastasis associated lung adenocarcinoma transcript 1)
- BHLHE40 (basic helix-loop-helix family member e40)
- DUSP1 (dual specificity phosphatase 1)
- HES1 (hes family bHLH transcription factor 1)
- SERPINB2 (serpin family B member 2)
- ZFP36 (ZFP36 zinc finger CCCH-type)
- VEGFA (vascular endothelial growth factor A)
- EGR3 (early growth response 3)
- TIPARP (TCDD inducible poly(ADP-ribose) polymerase)
- IL6 (interleukin 6)
- NFKBIZ (NFKB inhibitor zeta)
- DUSP5 (dual specificity phosphatase 5)
